# VAMP3

Organism: Homo sapiens
Source: Harmonizome dataset Pathway Commons Protein-Protein Interactions
Set type: interacting protein
Association: protein-protein associations from low-throughput or high-throughput protein-protein interaction data
Measurement: association by data aggregation

vesicle-associated membrane protein 3. Synaptobrevins/VAMPs, syntaxins, and the 25-kD synaptosomal-associated protein are the main components of a protein complex involved in the docking and/or fusion of synaptic vesicles with the presynaptic membrane. This gene is a member of the vesicle-associated membrane protein (VAMP)/synaptobrevin family. Because of its high homology to other known VAMPs, its broad tissue distribution, and its subcellular localization, the protein encoded by this gene was shown to be the human equivalent of the rodent cellubrevin. In platelets the protein resides on a compartment that is not mobilized to the plasma membrane on calcium or thrombin stimulation. [provided by RefSeq, Jul 2008] (NCBI Entrez Gene Database, 9341)

Genes (1007):
ABHD12, ABI1, ABR, ACAP1, ACAP2, ACOT11, ACOT8, ACSF2, ACTB, ACTN4, ADAM10, ADRA1A, ADRA1B, ADRA2A, ADRA2B, ADRA2C, ADRB1, ADRM1, AFG3L2, AGK, AHNAK, AIDA, AIFM1, AKT1S1, ALG1,
ALYREF, ANAPC7, ANKFY1, ANKRD11, ANXA1, ANXA11, ANXA2, ANXA3, ANXA4, ANXA5, ANXA6, ANXA7, ANXA9, AP1G1, AP1M2, AP1S1, AP2A1, AP2A2, AP2B1, AP2M1, AP3B1, AP3D1, AP3M1, AP3S1, APP,
APPL2, ARAF, ARAP1, ARAP3, ARCN1, ARF1, ARF4, ARF6, ARFGEF1, ARFGEF2, ARFRP1, ARHGAP1, ARHGAP17, ARHGAP18, ARHGAP35, ARHGAP8, ARHGEF1, ARHGEF10L, ARHGEF2, ARHGEF26, ARL1, ARL15, ARL2, ARL5A, ARL6IP1,
ARL8A, ARL8B, ASAH1, ASPH, ASPSCR1, ATG3, ATG5, ATG7, ATM, ATP1A1, ATP1B3, ATP2A2, ATP4A, ATP5F1A, ATP5F1C, ATP5F1D, ATP5MF, ATP5MG, ATP5MK, ATP5PB, ATP5PD, ATP5PF, ATP5PO, ATP6V0C, ATP6V0D1,
ATP6V1A, ATP6V1B2, ATP6V1C1, ATP6V1C2, ATP6V1D, ATP6V1E1, ATP6V1G1, ATP6V1H, ATR, ATXN10, ATXN2L, AUP1, AURKB, AVP, BAG2, BAIAP2, BAX, BAZ1A, BAZ1B, BCAP29, BCAP31, BCCIP, BET1, BIN1, BLOC1S1,
BLOC1S2, BLOC1S4, BLOC1S5, BLOC1S6, BNIP1, BSG, BZW1, C1QBP, C3, CAB39, CACYBP, CADPS2, CALM1, CALR, CANX, CASK, CCDC124, CCDC47, CCDC50, CCDC85C, CCND1, CCT2, CCT5, CCT7, CDC23,
CDC42, CDC42BPB, CDC42BPG, CDC42SE2, CDC5L, CDIPT, CDK1, CDK11A, CDK4, CDK5, CENPV, CEPT1, CFL1, CHCHD3, CHCHD6, CHD3, CHD4, CHEK1, CHMP1A, CHMP1B, CHMP2A, CHMP5, CHMP6, CHP1, CHRM2,
CHRM4, CIB1, CISD2, CKAP5, CLASP2, CLCN7, CLN5, CLPB, CLPP, CLPX, CLTA, CLTC, CNN2, CNPY3, COG3, COG4, COG5, COMMD3, COPB1, COPB2, COPE, COPG1, COPZ1, COX17, COX4I1,
COX5A, COX6C, COXFA4, CPLX1, CPNE1, CPNE3, CPT2, CSE1L, CSNK1A1, CSNK1D, CSNK2A2, CTNNB1, CTNND1, CTSA, CUX1, CYB5B, CYB5R3, DAD1, DCTN2, DCTN3, DDB1, DGKK, DGKQ, DHCR7, DHRS7,
DHRS7B, DIAPH1, DIDO1, DNAJA1, DNAJA2, DNAJA4, DNAJC11, DNAJC7, DNM1L, DNM2, DNMBP, DOCK1, DOCK5, DOCK6, DOP1B, DPM1, DRD1, DRD5, DST, DTNBP1, DUSP3, DYNC1H1, DYNC1I2, DYNC1LI1, DYNC1LI2,
DYNLL1, DYNLRB1, ECPAS, ECSIT, EEF1B2, EEF1G, EEF2, EGFR, EHD1, EHD4, EIF1B, EIF2B1, EIF2B2, EIF2B3, EIF2B4, EIF2B5, EIF2D, EIF2S1, EIF4A1, ELMO3, ELOB, ELOC, EMD, EPB41, EPB41L2,
EPB41L5, EPHA2, EPHB2, EPHX1, EPRS1, EPS8, EPS8L2, EPS8L3, ERBB3, ERBIN, ERGIC1, ERGIC2, ERGIC3, ERLIN1, ERLIN2, ESYT2, EXOC1, EXOC2, EXOC3, EXOC4, EXOC5, EXOC6, EXOC7, EXOC8, EXPH5,
FAM162A, FAM186B, FANCD2, FANCI, FERMT1, FGD3, FGD4, FIG4, FKBP8, FLII, FLNB, FLOT1, FNBP1L, FRMPD3, GAA, GADD45GIP1, GALC, GAPVD1, GBA1, GBF1, GCN1, GDI2, GID8, GIGYF1, GIGYF2,
GLYR1, GM2A, GNA11, GNA14, GNAI1, GNAI2, GNAI3, GNAO1, GNAQ, GNAS, GNAT2, GNB1, GNB2, GNB3, GNB4, GNG11, GNG3, GNG4, GNG8, GOLGA7, GOLIM4, GOLPH3, GOLPH3L, GOLT1B, GOPC,
GOSR1, GOSR2, GPRC5A, GRB2, GRIPAP1, GRM2, GRM3, GRTP1, GSK3B, GTF3C3, GTF3C5, GTPBP1, HACD3, HADHA, HADHB, HAUS1, HAUS3, HAX1, HCFC1, HGS, HIP1, HIP1R, HLA-B, HLA-C, HM13,
HNRNPD, HNRNPDL, HNRNPK, HNRNPM, HOOK1, HOOK2, HSD17B12, HSP90AA1, HSP90AB1, HSPA1B, HSPA6, HSPBP1, HTR1A, HTR1B, HTR1D, HTR1E, HTR1F, HTT, IARS1, IKBKE, IKBKG, ILK, ILKAP, IMMT, IMPDH2,
IPCEF1, IQGAP1, IQGAP2, IQGAP3, IRAK1, IRF9, IRS4, IST1, ITPK1, JAK1, KHDRBS1, KIF11, KIF1A, KIF20B, KIF2A, KIF4A, KIF5B, KIFC1, KLC1, KLC2, KLC4, KNTC1, KPNA2, KPNB1, KRTCAP2,
LAMP1, LAMP2, LAMTOR3, LANCL1, LEMD3, LETM1, LGMN, LGR5, LIN7C, LMAN1, LMAN2, LMO7, LRBA, LRCH4, LRP10, LRPPRC, LSG1, LYN, LYPLAL1, M6PR, MAD2L1, MAIP1, MAP1S, MAP2K2, MAP2K3,
MAP2K4, MAPK1, MAPK13, MAPK14, MAPK3, MAPK7, MAPK8, MAPK8IP3, MAPKAPK2, MAPKAPK3, MAPRE1, MARK2, MARS1, MCM2, MLF2, MLLT11, MMS19, MOB1B, MON2, MOSPD2, MTA2, MTOR, MVB12A, MVP, MYH9,
MYO6, MYO7B, MYOF, NAAA, NAGLU, NAP1L1, NAPA, NAPB, NAPG, NCAPG, NCSTN, NDUFA13, NDUFA5, NDUFA8, NDUFAF3, NDUFAF4, NDUFS3, NDUFS7, NEDD1, NEK6, NEK9, NELFE, NEU1, NF1, NF2,
NIBAN2, NIPSNAP1, NKIRAS2, NOMO3, NRAS, NRBP1, NSF, NSMCE3, NUCLEOLIN, NUDC, NUP205, NUP50, OSBP, OSBPL10, OSBPL11, OSBPL3, OSBPL8, OXSR1, OXTR, PABPC1, PACSIN2, PARP1, PCBP1, PCBP2, PCNA,
PCTP, PCYOX1, PDCD4, PDCD6, PDCD6IP, PDS5A, PDS5B, PDYN, PDZD8, PENK, PGAM5, PGRMC1, PGRMC2, PHB1, PHB2, PHGDH, PHLDA2, PHLDA3, PICK1, PIK3C2B, PIK3R1, PIK3R4, PIN1, PINX1, PITPNA,
PITPNB, PITPNM1, PKN2, PLA2G4A, PLA2G4B, PLEC, PLEK2, PLEKHA1, PLEKHA2, PLEKHA5, PLEKHA7, PLEKHF2, PLEKHG3, PLEKHH1, PLIN3, PLS1, PMF1, PNKD, POLDIP2, POLR2H, POMC, PPM1A, PPM1B, PPP1CA, PPP1CB,
PPP1CC, PPP1R7, PPP1R9B, PPP2CA, PPP2CB, PPP2R1A, PPP2R1B, PPP2R2A, PPP2R5C, PPP4R3A, PPP5C, PPP6C, PPT1, PRAF2, PRKAA1, PRKAB1, PRKACA, PRKACB, PRKACG, PRKAG1, PRKAR2A, PRKAR2B, PRKCD, PRKDC, PRKX,
PSAP, PSEN1, PSMD2, PSMD6, PTK2, PTK2B, PTP4A1, PTPN1, PTPN6, PTPN9, PTRH2, RAB10, RAB11A, RAB11B, RAB13, RAB14, RAB17, RAB18, RAB19, RAB1A, RAB1B, RAB20, RAB21, RAB23, RAB25,
RAB2A, RAB33B, RAB35, RAB3GAP1, RAB3GAP2, RAB43, RAB5A, RAB5B, RAB5C, RAB6A, RAB7A, RAB8A, RAB9A, RABAC1, RABEP1, RABL2A, RABL3, RABL6, RAC1, RACGAP1, RACK1, RAD23A, RALA, RALB, RAN,
RANBP1, RANBP17, RANBP9, RANGAP1, RAP1A, RAP1GDS1, RAP2B, RAPGEF4, RASL11A, RB1, RBBP4, RBX1, RCN2, REPS1, RFT1, RHEB, RHOA, RHOF, RHOG, RHOT1, RHOT2, RIC8A, RIF1, RIMS1, RIN1,
RINT1, RMND1, ROCK1, RPL12, RPL13, RPL15, RPL17, RPL18, RPL19, RPL21, RPL22, RPL23, RPL23A, RPL26, RPL27, RPL29, RPL3, RPL35, RPL36, RPL4, RPL5, RPL6, RPL7, RPL8, RPLP1,
RPLP2, RPN1, RPN2, RPS14, RPS27, RPS28, RPS3A, RPS4X, RPS6, RPS6KA1, RPS6KA3, RPS6KA4, RPS6KA5, RPSA, RRAS, RRAS2, RSF1, RSU1, RTN3, RUFY1, RUVBL1, RUVBL2, SACM1L, SAR1A, SCAMP1,
SCAMP2, SCAMP3, SCAMP4, SCAMP5, SCARB2, SCFD1, SCFD2, SCO2, SCP2, SCYL1, SDF4, SDHA, SEC22B, SEC23A, SEC31A, SEC61A1, SEC61B, SEC61G, SEL1L, SELENBP1, SEPTIN10, SEPTIN11, SEPTIN14, SEPTIN2, SEPTIN7,
SEPTIN8, SEPTIN9, SERBP1, SFT2D2, SFT2D3, SFXN1, SGK3, SH2D3A, SH3BP1, SH3GL2, SH3GLB1, SH3GLB2, SHB, SHD, SIGMAR1, SKP1, SLC16A1, SLC1A5, SLC25A1, SLC25A10, SLC25A11, SLC25A12, SLC25A13, SLC25A18, SLC25A3,
SLC25A33, SLC25A4, SLC25A5, SLC25A6, SLC30A9, SLC37A4, SLC3A2, SLC6A2, SLC6A3, SMAD2, SMAD4, SMC1A, SMC2, SMC3, SMC4, SNAP23, SNAP25, SNAP29, SNAPIN, SNF8, SNPH, SNRPF, SNTB2, SNX1, SNX12,
SNX13, SNX14, SNX15, SNX17, SNX2, SNX27, SNX3, SNX4, SNX5, SNX6, SNX7, SNX8, SNX9, SPC25, SPECC1L, SPTBN1, SPTLC1, SRPRB, SRSF2, SSR1, SSR3, SSR4, ST13, STAG1, STAM,
STAMBPL1, STARD10, STARD5, STARD7, STAT1, STAT2, STAT3, STAT5A, STAT5B, STAT6, STEAP3, STIP1, STK38, STK39, STOML2, STUB1, STX12, STX16, STX17, STX18, STX2, STX3, STX4, STX5, STX6,
STX7, STX8, STXBP2, STXBP3, SV2A, SWAP70, SYK, SYNE2, SYNGR1, SYNJ2BP, TAGLN2, TAOK1, TAOK3, TAP1, TAP2, TARS2, TBC1D1, TBC1D10B, TBC1D15, TBC1D17, TBC1D4, TBC1D9B, TEC, TECR, TELO2,
TFRC, TGFBRAP1, TIMM10, TIMM23, TIMM50, TJP1, TJP2, TLN1, TLN2, TM9SF1, TM9SF2, TMED1, TMED10, TMED2, TMEM109, TMEM205, TMEM33, TMX1, TNFAIP8, TNK1, TNPO2, TNPO3, TNS2, TOM1, TOMM22,
TOMM70, TP53BP2, TPX2, TRAPPC3, TRAPPC4, TRAPPC5, TRH, TRIM24, TRIM28, TRRAP, TSC1, TSG101, TTC1, TTC19, TTI1, TUBB, TUBB2A, TUBB3, TUBB4A, TUBB4B, TUBB6, TUBGCP2, TXLNA, TXLNG, TXN,
UBC, UBD, UBE2C, UCHL3, UFL1, UHRF1, ULK3, UNC93B1, UQCRC1, UQCRC2, URGCP, USE1, USH1C, USO1, USP7, USP8, USP9X, VAC14, VAMP2, VAMP4, VAMP7, VAMP8, VAPA, VAPB, VASP,
VAT1, VAV2, VDAC1, VDAC2, VHL, VIM, VIPAS39, VPS11, VPS16, VPS18, VPS25, VPS26A, VPS28, VPS29, VPS33A, VPS33B, VPS35, VPS36, VPS37B, VPS39, VPS45, VPS4A, VPS4B, VPS51, VPS52,
VRK1, VTA1, VTI1A, VTI1B, WASF2, WASH2P, WASHC2A, WASHC4, WASHC5, WASL, WDFY1, WDFY3, WLS, XPO1, XPO4, XPO5, XPO7, XPOT, XRCC5, YBX1, YIF1A, YKT6, YWHAB, YWHAE, YWHAZ,
ZFPL1, ZFYVE1, ZMPSTE24, ZNG1F, ZW10, ZWILCH, ZWINT

Link: http://www.ncbi.nlm.nih.gov/gene/9341
